Organism: Mus musculus
Source: TFLink, small- and large-scale evidence

Targets (590):
2310009B15Rik, 2310022A10Rik, 9130230L23Rik, AAdacl4fm3, Abca17, Abca2, Abca7, Acd, Acin1, Acmsd, Acot4, Acot8, Acox2, Actl6a, Adam4, Adap1, Adcy1, Adcy7, Adgrl2, Adrm1, Aebp2, Aifm1, Ajuba, Akirin1, Akirin2,
Aknad1, Alg2, Amotl2, Ampd3, Angptl3, Angptl8, Ankhd1, Ankrd1, Ankrd10, Ankrd24, Ankrd54, Antxr2, Ap1g1, Ap2a1, Ap3m1, Aplp2, Arf2, Arhgap12, Ark2n, Arpc2, Arpp21, Arrdc1, Artn, Asap1, Ash1l,
Asxl3, Atosb, Atp11a, Atp13a4, Atp1a2, Atp6v0a2, AU015836, B3galnt2, B4galt3, Bahcc1, Bax, Bcas1, Bcas2, Bcl2l10, Bex3, Birc3, Bmpr1b, Borcs8, Brme1, Btbd10, Camsap2, Capn10, Castor1, Cc2d1a, Ccdc102a,
Ccdc12, Ccdc63, Ccdc93, Ccl17, Ccn1, Ccn2, Ccr6, Ccr9, Cd109, Cdc42bpa, Cdc7, Cdip1, Cdk12, Cdk4, Cdk6, Celf3, Cep20, Cep89, Cfap97d1, Chd3, Chordc1, Cib4, Clu, Cnih3, Cntnap5a,
Col11a1, Comtd1, Cop1, Cops6, Coro2a, Cox18, Cpne4, Crb3, Creb3l2, Creld1, Csn1s2b, Csn2, Ctla2b, Ctnnd1, Ctps1, Cubn, Cwc27, Cybb, Cyfip1, Cyp2c29, Cyp2w1, Cyth3, Dab2ip, Dapk3, Dcaf12,
Dctn5, Disp3, Dlg1, Dlg3, Dlgap3, Dmap1, Dmxl1, Dnah7b, Dnm1, Dock11, Dop1a, Dot1l, Drc11, Drc3, Dusp11, Dusp3, Dux, Ect2, Efcab6, Ehbp1, Ehmt1, Eif2ak4, Eif3k, Eif4a2, Eif4g2,
Erbb3, Ercc4, Etfb, Ets1, Faap24, Fadd, Fam107b, Fam221a, Fam236d, Fam3b, Fam8a1, Fbxo48, Fbxw17, Fgf1, Fgfr4, Fhdc1, Fhit, Flad1, Fli1, Fosl2, Foxp1, Fpgs, Ftsj3, Fxr2, Fzd3,
G3bp1, G3bp2, Gab1, Gale, Galnt6, Galr2, Gbp11, Gcfc2, Gck, Gckr, Gcnt2, Gde1, Gfm2, Glmn, Gm10717, Gm10719, Gm10720, Gm10974, Gm11168, Gm14137, Gm14151, Gm15128, Gm28269, Gm28778, Gm42906,
Gm7008, Golgb1, Gpn3, Gpr135, Gpr174, Gpr180, Gpr85, Greb1, Grik2, Grm3, Gtpbp10, Gtsf1, Gys1, Hars2, Hcfc1, Hdac4, Hdac6, Hdac7, Hinfp, Hnrnpc, Hnrnph1, Hnrnpl, Hoxa1, Hs6st1, Hsd11b1,
Hsd17b14, Htra1, Ifit1bl1, Ifitm7, Ifrd1, Ift122, Ift172, Ift27, Iftap, Igsf9, Il18, Il1rap, Il23a, Ing4, Inpp5a, Ins2, Ipmk, Irf6, Irf8, Ivns1abp, Jph4, Kat6b, Kcnab2, Kcnab3, Kcnq2,
Kdm3a, Kif12, Kif24, Kif4, Kifap3, Klc1, Klc2, Klc3, Klhl1, Klk15, Kpna2, Krtap14, Lce1f, Ldha, Lhx2, Lmo7, Lnx1, Loxhd1, Lrch4, Lrp8, Lrpprc, Lrrc15, Lrrc28, Lrtm2, Ly6g,
Lypla1, Mad2l1, Magec2, Map3k14, Map4k1, Map7, Mapda, Mapk10, Mapk7, Marchf10, Maskbp3, Mcoln1, Mctp1, Med31, Mepce, Mgat4d, Mill2, Mlxipl, Mmp10, Mpzl3, Mri1, Mrpl32, Msh2, Mtch2, Mtdh,
Mtf2, Muc6, Musk, Myl6, Mynn, Myo10, Myo1h, Myot, Naglu, Nanos2, Nav3, Nbea, Ndel1, Ndor1, Ndufa12, Ndufaf6, Ndufs2, Ndufs3, Neb, Nek10, Nelfcd, Nfat5, Nfkbia, Ngdn, Niban2,
Nlk, Nmd3, Nr4a3, Nsa2, Nsd3, Nsun2, Ntn1, Nuak1, Nup107, Nxf7, Nxpe2, Nxt1, Oc90, Oga, Ogn, Olfm2, Opa1, Opn3, Or12e9, Or2t6, Or4g17, Or52d13, Or55b3, Or5ar1, Or5b12,
Or5m10b, Or6b1, Or7h8, Or8d1b, Or8h10, Or9i16, Orc1, Orm1, Ormdl1, Osbp, Osbpl9, Otud4, Oxnad1, Pacrgl, Pag1, Pagr1a, Pagr1b, Palb2, Pard6a, Parg, Parl, Parp3, Pax3, Pbx3, Pccb,
Pcdhga6, Pde9a, Pds5a, Pdxdc1, Pdzd9, Pelo, Pex7, Pfdn1, Phlpp1, Phyhd1, Picalm, Pik3r1, Plaa, Pld3, Plekha7, Plekhg2, Pls3, Pml, Pogz, Polr1c, Polr2a, Pon3, Pop7, Ppa1, Ppat,
Ppp1r15b, Ppp2r3c, Ppp6c, Pqbp1, Prb1c, Prim1, Prkar2a, Prkx, Prorp, Pros1, Prrc2c, Psma2, Psmc5, Ptgs1, Ptk2b, Ptpa, Ptprf, Ptx4, Pus7l, Pvr, Pwwp2a, Pygm, Qrich2, Rab10, Rab18,
Rad18, Rad23a, Rapgef2, Rasgrp2, Rbfox2, Rbm22, Rbm47, Rbms3, Rbp2, Rdm1, Reg1, Rfxank, Rhobtb3, Rin1, Rmi2, Rnf126, Rnf181, Rnf222, Rnf6, Rogdi, Rorc, Rpap2, Rpl22l1, Rpl23a, Rprd1a,
Rps6kb1, Rpusd3, Rreb1, Rrp9, Rs1, Rsrp1, Rtn4, Runx1t1, Rxfp2, S100a2, S100a3, Satb1, Satb2, Sbds, Scarb2, Schip1, Scn5a, Sec61b, Sema3d, Sergef, Sertad2, Sertm2, Sf3b6, Sh3bp5, Shprh,
Siah1b, Slc16a7, Slc23a1, Slc25a23, Slc25a25, Slc30a7, Slc35a2, Slc36a1, Slc4a1, Slit2, Slmap, Smyd3, Snapc4, Sorcs2, Sox4, Sp1, Sp3, Spag9, Spata6l, Spdye4a, Spem1, Spns2, Spopl, Spred2, Spryd4,
Srd5a1, Srd5a3, Srrm2, Ss18l2, Ssbp2, St18, Stat3, Stfa3, Stip1, Stk40, Strn3, Syt12, Szt2, Tanc1, Tanc2, Tas2r137, Tcf4, Tesl2, Tex29, Tfeb, Thoc2, Tifab, Timm10, Timm17b, Timm44,
Tlk2, Tmcc1, Tmco4, Tmem165, Tmod1, Tnfaip6, Tom1l2, Trappc13, Trappc3, Treml4, Trim23, Trip12, Trmt6, Trp53, Trpc3, Trpc7, Tsc22d4, Ttc23, Tubd1, Txnrd1, U2af2, Ubap2l, Ubash3b, Ubqln2, Uhrf2,
Urb2, Usp45, Vcp, Vgll4, Vmn1r170, Vmn1r237, Vmn1r43, Vps37a, Vps53, Vwa5a, Wbp2, Wrap53, Wsb2, Wwp2, Yars2, Yipf3, Ywhae, Ywhag, Zbtb24, Zbtb38, Zbtb7b, Zc3h7a, Zc3hc1, Zcwpw1, Zfp128,
Zfp169, Zfp276, Zfp287, Zfp385b, Zfp444, Zfp46, Zfp580, Zfp638, Zfp687, Zfyve27, Zic5, Zkscan3, Zkscan5, Zp1, Zswim3

Transcription factor: Tead2 (TEA domain family member 2)
